Organism: Aspergillus nidulans FGSC A4
Source: Gene Ontology annotations
Aspect: biological process
Evidence codes: IBA biological aspect of ancestor; IEA electronic annotation; IMP mutant phenotype

Genes annotated directly (3):
- yth1 (cleavage polyadenylation factor RNA-binding subunit YTH1): involved in, IBA
- ANIA_02049 (uncharacterized protein): involved in, IBA; IEA
- ANIA_05694 (protein cutB): acts upstream of or within, IMP PMID:22547684

Genes annotated directly: involved in, IEA (9):
ANIA_00874 clp1 rna14 pfs2 ANIA_06074 ANIA_05124 ANIA_08276 ANIA_08045 ANIA_06142

Further genes annotated to more specific terms (2):
- ANIA_04799 (RNA-binding protein)
- ssuA (RNA polymerase II subunit A C-terminal domain phosphatase)

GO term: mRNA 3'-end processing
Any process involved in forming the mature 3' end of an mRNA molecule.
Identifier: GO:0031124
Synonyms: mRNA 3' end processing
Parent terms: is a mRNA processing; is a RNA 3'-end processing
Child terms with annotated genes: mRNA alternative polyadenylation (1); co-transcriptional mRNA 3'-end processing, cleavage and polyadenylation pathway (4)
